ZNF195 (zinc finger protein 195)
Homo sapiens, ChEA3, ARCHS4 co-expression library

Content: the 300 genes whose expression follows the factor's most closely across public RNA-seq samples

Co-expressed genes (300):
CXADR, HDAC2, NUCB1, SRP9, MRPL42, TERF1, STMN1, MLLT11, MINK1, SINHCAF, NREP, RAB5C, MORF4L1, SDF4, TLN1, ZNF286A, RAB1B, EIF4E, FNBP1L, SZRD1, UPF1, HELLS, SOX11, GNB2, ZFP42,
PPP1R9B, SOX4, SRSF3, AKT1, MYH9, CAPNS1, PRKACA, MTF2, CRIPTO, ISY1-RAB43, ANXA11, GRINA, LRP10, ELOVL6, GNAI2, TAOK2, APH1A, LDHB, PRKCSH, LAMP1, FBRS, ATXN7L3, TUBA1A, ZNF738, PPP6R1,
MGAT4B, DNAJC5, CENPB, TLE5, INPPL1, DNM2, SUMO2, RAB35, NANOG, SH3BP5L, WNK3, RO60, EHBP1L1, CHMP4B, PTBP2, SUMO1, L1TD1, WDTC1, MOGS, ANXA6, CBX5, FLII, GANAB, NFE2L1, PNPLA6,
LASP1, UBE2V2, NELFB, ZBTB7B, NR6A1, CIC, FAM117B, WDR1, USP44, ENAH, NAE1, ARHGDIA, P4HB, TMEM259, SNRPN, PLEKHM2, IDH1, CHPF2, TFE3, PKN1, LSM12, BTF3L4, PAFAH1B2, OGFR, BAG6,
U2AF2, RPS6KA4, CLPTM1, GNB1, ERF, TBC1D9B, ZNF286B, H2AZ1, DCAF13, SBF1, GSTA4, HNRNPUL2-BSCL2, PTPA, PSMA3, MSH2, NIBAN2, MYO1C, PPP1R12C, POLR3G, FKBP3, SBNO2, SEC61A1, KLHL7, ARF3, SRSF6,
PTCD3, RXRA, UBE2N, TMSB15A, INTS1, SKIL, SUN2, FDFT1, TCERG1, MAP7D1, ANAPC2, EEF1E1, TRAF7, AASS, SEPTIN9, PLXNB2, PRRC2A, MAPKAPK2, MVP, SCAF1, CD24, CRIPTO3, SKP1, ACADVL, HNRNPUL1,
TAGLN2, MAPK1IP1L, CTDSP1, MSN, MGAT1, ABHD17A, SUPT6H, ZNF121, FAM120A, MMS22L, HDLBP, HAUS1, VASH2, KIF1C, ARAP1, RANBP17, CAPN1, ERGIC1, MAP2K2, ELF4, BTBD2, CDC42BPB, CTDNEP1, ZNF253, ZNF43,
SSB, INF2, PRPF40A, MAP1B, DVL1, ATP1A1, RRP15, MYO9B, HNRNPL, RAPGEF1, STAT6, NACC1, SKI, FURIN, ZNF254, PACSIN2, RAN, RPAIN, HMGB1, YKT6, IRAK1, ACTN1, SLC38A10, TRIM25, ETNK1,
FLNA, ZNF93, SCYL1, SUGT1, ZNF865, CSNK1G2, CANT1, BAG4, NDST1, CORO1B, PFKL, FZD3, ZNF626, NOP9, SNRNP70, KHNYN, MPRIP, CNOT7, CRMP1, WBP2, ARHGEF2, JPT1, TNFRSF1A, ZNF708, DNAJB2,
CLCN7, PACS1, ZDHHC5, DPYSL2, REXO1, OAZ1, ZNF431, SNRPE, PBX2, MARCHF6, BLTP2, CRTAP, TNIP1, UBE2Z, EFHD2, ADAM15, ACTN4, PPP1R18, SMARCAD1, TRIM8, MAP3K11, ATAT1, TMEM63B, NAA15, ZYX,
SART1, SALL4, KLF13, MARK2, PIEZO1, N4BP2, ZFAND3, CCDC90B, ZBTB4, PGAP6, PCNX3, ARID2, PITPNM1, RCN2, TPD52L2, ADD2, ZNF292, KLHL23, ZC3H7B, EIF4G1, ECE1, SRSF10, OGDH, AEBP2, GIPC1,
KDM5C, AKT1S1, PRPF19, EML3, TMED9, PKM, GRK2, FANCL, DLST, ESRRA, PPP3R1, SLC4A2, KLF16, WDR81, SORBS3, HMGB3, CAPZB, LRRC49, CLUH, GPR107, ANKRD52, PXN, MXD4, TGFB1, PIP5K1C
